Organism: Escherichia coli K-12
Source: Gene Ontology annotations
Aspect: molecular function
Evidence codes: IBA biological aspect of ancestor; IDA direct assay; IEA electronic annotation

Genes annotated directly (2):
- sixA: enables, IDA PMID:17628145; IDA PMID:33199374; IDA PMID:9489669; IEA; 1 more
- cheY (chemotaxis protein CheY): enables, IBA

GO term: protein histidine phosphatase activity
Catalysis of the reaction: protein histidine phosphate + H2O = protein histidine + phosphate.
Identifier: GO:0101006
Parent terms: is a phosphoprotein phosphatase activity; is a hydrolase activity, acting on phosphorus-nitrogen bonds
